GO term: translation repressor activity
Species: Xenopus tropicalis
Database: Gene Ontology annotations
Description: Antagonizes ribosome-mediated translation of mRNA into a polypeptide.
Identifier: GO:0030371
Parent terms: is a translation regulator activity
Child terms with annotated genes: mRNA regulatory element binding translation repressor activity (12)
Aspect: molecular function
Evidence codes: IBA biological aspect of ancestor; IEA electronic annotation; ISS sequence or structural similarity

Genes annotated directly (5):
- samd4b (sterile alpha motif domain containing 4B): enables, IEA
- fmr1 (fragile X messenger ribonucleoprotein 1): enables, ISS
- nanos1 (nanos homolog 1): enables, ISS
- samd4a (sterile alpha motif domain containing 4A): enables, IEA
- eif4ebp2 (eukaryotic translation initiation factor 4E binding protein 2): enables, IBA

Further genes annotated to more specific terms (12):
- cpeb1 (cytoplasmic polyadenylation element binding protein 1)
- XB5726464 (provisional ortholog of ZFP36 ring finger protein like 1)
- cpeb2 (cytoplasmic polyadenylation element binding protein 2)
- zfp36l1 (ZFP36 ring finger protein-like 1)
- gigyf2 (GRB10 interacting GYF protein 2)
- zfp36 (ZFP36 ring finger protein)
- zfp36l2l.2 (ZFP36 ring finger protein like 2 like gene 2)
- cpeb3 (cytoplasmic polyadenylation element binding protein 3)
- zfp36l2l (ZFP36 ring finger protein like 2 like gene 1)
- paip2b (poly(A) binding protein interacting protein 2B)
- cpeb4 (cytoplasmic polyadenylation element binding protein 4)
- zfp36l2 (ZFP36 ring finger protein-like 2)
